HOXC11 (homeobox C11)
Homo sapiens, ChEA3 tissue library, hematopoietic

Content: genes co-expressed with the factor in samples of this tissue

Co-expressed genes (300):
RP1-125I3.4, COL8A1, AC008069.2, RP4-663N10.3, FSCN3, RP11-159H20.3, ZNF965P, OR52E6, RP11-321L2.3, RPE65, RPS20P25, HMGN1P11, SNX18P4, RP11-399F4.1, AC005229.7, LAPTM4BP2, ACCS, KLHL22, SPA17P1, RP11-366M4.2, RP11-420K10.1, RP11-111F5.6, RP11-510M2.4, EIF4A1P3, OR7E91P,
KRTAP4-12, DEFB4A, EDN2, PDGFD, RUSC2, RP5-884C9.3, OR6C66P, AC015818.6, OR8C1P, RP11-421B23.2, C11orf87, KRT18P50, CTC-360J11.5, RP11-298I3.5, OR2N1P, RP1-203C2.2, RP11-5P18.3, PCDHB2, AF277315.13, OR11K1P, RP11-348H3.5, RP11-794C22.2, RP11-479G22.7, RABGAP1, OR5H4P,
LIN28AP2, WDR45BP1, AC011155.1, OR8Q1P, NCALD, FERMT1, ANK3, IRX2-DT, RP5-1024G6.9, CLK2P1, CCDC61, TRAV17, IFT140, RP11-813N20.2, RP11-305E17.4, KAT7, LPAR4, KRTAP1-5, OR10AC1, ADIRF, AC006987.4, HNRNPCL3, RPS26P2, HOXC10, DCN,
MYL9, GOLGA2P10, NIPBL, CNNM2, FNDC4, KRTAP1-1, IGFBP7, NELFE, RP6-60B16.1, GJD2, AC017080.1, PDLIM4, PPIC, NNMT, CCN1, TAFA4, FOXD1, HEPACAM, PPM1K, RP11-250H24.2, RP11-804M7.2, ATRX, DCD, EVA1A, CCDC7,
LUM, SULF1, SPARC, AC016717.1, FBXL7, IFNWP2, SIX2, HSPB2-C11orf52, RPSAP24, LOX, FGF14, SNX7, TRNP1, CAVIN3, RP11-326L9.2, CALD1, ITGB5, RP11-384C12.1, OR2AP1, DKK3, COPZ2, CASKIN1, FSTL1, CADM1, EFEMP2,
CRYAB, ZBED1P1, RP11-420H19.3, KRT34, NEUROD1, PCDH18, NFIC, PPP1R3C, PRSS23, RP11-283C24.2, ATP5F1AP2, HOXD8, GNG12, OAF, VAX2, STC2, SLC1A1, IGFBP6, PRRX2, GRIN3B, AC005517.3, CA12, ARL4AP1, AC079767.3, HOXC9,
MUC1, CTHRC1, HTRA1, TREH, FLG, OLFML3, COL1A1, MXRA8, GPM6A, RPL21P112, SLC16A2, CCNDBP1, MRGPRF, RP11-290O12.1, LURAP1L, EXT1, PLCE1, CDC42EP5, TNFRSF12A, C5orf46, RP11-129I12.3, FGF7, CLMP, RP11-40H20.5, NKX6-1,
FZD8, MEDAG, THY1, FGG, LRRC69, RP11-468E2.2, VEGFC, DDR2, NTM, OR13C8, FN1, SIX3, RPSAP48, TMEM47, MMP2, PTX3, IGFBP3, FIBIN, HPCA, NEDD9, ITGA11, CD151, CTC-260F20.3, BOK, PARVA,
TPM2, EIF4A1P1, RP11-436P7.1, HRCT1, NPM1P41, KCNMA1, RPL37P1, MYO9B, INHBA, PDGFRB, ADAM12, BDNF, AC131056.6, ADAMTS1, ANXA2, MOCS1P1, GAS6, LPAR1, FAM184B, CCBE1, DDTL, CTD-2207O23.10, SLITRK4, SEZ6, EFEMP1,
CXCL14, BTBD7P1, MFGE8, CBARP, FKBP10, RGS4, RP11-209A2.1, ARSJ, LMOD1, UNC93A, ANTXR1, PCSK7, AC243587.1, HMGN2P5, TWIST2, EMX1, BICC1, TPM1, SERPINE1, ISLR, NQO1, GDF1, CHPF, HSPB8, LIMS2,
ADAMTS5, RCN3, CDH11, THBS2, GLIS2, TMEM132C, RP11-237P21.1, SIX1, MFAP5, RP11-570P14.1, RNASEK-C17orf49, FAP, TMEM54, WLS, HSPA12A, DKK1, RP11-983G14.2, COL16A1, RP11-449J3.3, SDC2, ARMCX2, PHKA2, SPOCK1, PHLDA2, DBN1,
GPC1, RP11-569G9.7, AMOTL2, PFN2, EMILIN3, ELN, RAB23, MTND4LP1, IFNWP19, NCS1, C11orf96, SCARF2, AFG3L1P, KDELR2, ANKRD1, COL5A2, MXRA7, RPL7AP73, ATAD3C, ZNF3, RGMB, PEA15, S100A13, CHSY3, WNT5B
